# thiamine transport

Organism: Escherichia coli K-12
Source: Gene Ontology annotations
Aspect: biological process
Evidence codes: IBA biological aspect of ancestor; IDA direct assay; IEA electronic annotation

The directed movement of thiamine into, out of or within a cell, or between cells, by means of some agent such as a transporter or pore. Thiamine is vitamin B1, a water soluble vitamin present in fresh vegetables and meats, especially liver.

Genes annotated directly (2):
- thiP (thiamine ABC transporter membrane subunit): involved in, IEA
- thiB (thiamine ABC transporter periplasmic binding protein): acts upstream of or within, IDA PMID:4945201 | involved in, IEA; IBA

Further genes annotated to more specific terms (1):
thiQ

Identifier: GO:0015888
Synonyms: thiamin transport; vitamin B1 transport
Parent terms: is a vitamin transport; is a nitrogen compound transport; is a sulfur compound transport
Child terms with annotated genes: thiamine transmembrane transport (3)
